GO term: hypoglossal nucleus development
Species: Macaca mulatta
Database: Gene Ontology annotations
Description: The process whose specific outcome is the progression of the hypoglossal nucleus over time, from its formation to the mature structure.
Identifier: GO:0021743
Parent terms: is a neural nucleus development; part of medulla oblongata development
Aspect: biological process
Evidence codes: IEA electronic annotation

Genes annotated directly (1):
- ATF2 (activating transcription factor 2): involved in, IEA
